Organism: Mus musculus
Source: MSigDB 2026.2.Mm, GO biological process

Members (28):
Itgb1 Git1 Hspa8 Mpp2 Dlg4 Psd Cadm1 Magi2 Shank2 Dlgap1 Ophn1 Prickle1 Shank1 Arf6 Syngap1 Dlg1 Itgb3 Adgrl3 Rapsn Tanc2 Dlg2 Csmd2 Shank3 Dgkz Dlg3
Ppfia2 Prickle2 Ctnnd2

Set: GOBP_MAINTENANCE_OF_POSTSYNAPTIC_SPECIALIZATION_STRUCTURE
maintenance of postsynaptic specialization structure
Exact source: GO:0098880
